Organism: Homo sapiens
Source: miEAA, miRTarBase mature

microRNAs (12):
- hsa-miR-1-3p
- hsa-miR-140-5p
- hsa-miR-155-5p
- hsa-miR-186-5p
- hsa-miR-218-5p
- hsa-miR-29b-2-5p
- hsa-miR-3925-3p
- hsa-miR-578
- hsa-miR-6843-3p
- hsa-miR-6848-3p
- hsa-miR-766-3p
- hsa-miR-877-3p

microRNA set: STK24
